# Lung-fibroblast

Organism: Homo sapiens
Source: Enrichr library Tabula Sapiens
Set type: marker genes of a cell type
Resource: https://tabula-sapiens-portal.ds.czbiohub.org/

Genes (100):
- A2M (alpha-2-macroglobulin)
- ACTG1 (actin gamma 1)
- ADIRF (adipogenesis regulatory factor)
- B2M (beta-2-microglobulin)
- CAV1 (caveolin 1)
- CAVIN2 (caveolae associated protein 2)
- CCN2 (cellular communication network factor 2)
- CCN5 (cellular communication network factor 5)
- CEBPD (CCAAT enhancer binding protein delta)
- CLDN5 (claudin 5)
- CLU (clusterin)
- CST3 (cystatin C)
- DCN (decorin)
- DEPP1 (DEPP autophagy regulator 1)
- EEF1A1 (eukaryotic translation elongation factor 1 alpha 1)
- EGR1 (early growth response 1)
- EIF1 (eukaryotic translation initiation factor 1)
- EPAS1 (endothelial PAS domain protein 1)
- FAU (FAU ubiquitin like and ribosomal protein S30 fusion)
- FCN3 (ficolin 3)
- FOS (Fos proto-oncogene, AP-1 transcription factor subunit)
- FTH1 (ferritin heavy chain 1)
- FTL (ferritin light chain)
- GPX3 (glutathione peroxidase 3)
- GSN (gelsolin)
- H3-3B (H3.3 histone B)
- HLA-A (major histocompatibility complex, class I, A)
- HLA-B (major histocompatibility complex, class I, B)
- HLA-C (major histocompatibility complex, class I, C)
- HLA-E (major histocompatibility complex, class I, E)
- ID1 (inhibitor of DNA binding 1)
- IFI27 (interferon alpha inducible protein 27)
- IFITM3 (interferon induced transmembrane protein 3)
- IL33R (interleukin 33 receptor)
- ITM2B (integral membrane protein 2B)
- JUN (Jun proto-oncogene, AP-1 transcription factor subunit)
- JUND (JunD proto-oncogene, AP-1 transcription factor subunit)
- KLF2 (KLF transcription factor 2)
- MGP (matrix Gla protein)
- MT-ATP6 (mitochondrially encoded ATP synthase 6)
- MT-CO1 (mitochondrially encoded cytochrome c oxidase I)
- MT-CO2 (mitochondrially encoded cytochrome c oxidase II)
- MT-CO3 (mitochondrially encoded cytochrome c oxidase III)
- MT-CYB (mitochondrially encoded cytochrome b)
- MT-ND2 (mitochondrially encoded NADH dehydrogenase 2)
- MT-ND3 (mitochondrially encoded NADH dehydrogenase 3)
- MT-ND4 (mitochondrially encoded NADH dehydrogenase 4)
- MT1X (metallothionein 1X)
- MT2A (metallothionein 2A)
- MYL6 (myosin light chain 6)
- PECAM1 (platelet and endothelial cell adhesion molecule 1)
- PTMA (prothymosin alpha)
- RGCC (regulator of cell cycle)
- RPL11 (ribosomal protein L11)
- RPL12 (ribosomal protein L12)
- RPL13A (ribosomal protein L13a)
- RPL18 (ribosomal protein L18)
- RPL18A (ribosomal protein L18a)
- RPL19 (ribosomal protein L19)
- RPL28 (ribosomal protein L28)
- RPL29 (ribosomal protein L29)
- RPL30 (ribosomal protein L30)
- RPL32 (ribosomal protein L32)
- RPL34 (ribosomal protein L34)
- RPL37 (ribosomal protein L37)
- RPL41 (ribosomal protein L41)
- RPL7A (ribosomal protein L7a)
- RPL9 (ribosomal protein L9)
- RPLP1 (ribosomal protein lateral stalk subunit P1)
- RPLP2 (ribosomal protein lateral stalk subunit P2)
- RPS11 (ribosomal protein S11)
- RPS14 (ribosomal protein S14)
- RPS15 (ribosomal protein S15)
- RPS15A (ribosomal protein S15a)
- RPS16 (ribosomal protein S16)
- RPS18 (ribosomal protein S18)
- RPS19 (ribosomal protein S19)
- RPS23 (ribosomal protein S23)
- RPS27 (ribosomal protein S27)
- RPS27A (ribosomal protein S27a)
- RPS28 (ribosomal protein S28)
- RPS3 (ribosomal protein S3)
- RPS3A (ribosomal protein S3A)
- RPS4X (ribosomal protein S4 X-linked)
- RPS6 (ribosomal protein S6)
- RPS7 (ribosomal protein S7)
- RPS8 (ribosomal protein S8)
- RPS9 (ribosomal protein S9)
- S100A10 (S100 calcium binding protein A10)
- S100A6 (S100 calcium binding protein A6)
- S100A9 (S100 calcium binding protein A9)
- SPARCL1 (SPARC like 1)
- TIMP1 (TIMP metallopeptidase inhibitor 1)
- TIMP3 (TIMP metallopeptidase inhibitor 3)
- TMSB10 (thymosin beta 10)
- TMSB4X (thymosin beta 4 X-linked)
- TPT1 (tumor protein, translationally-controlled 1)
- TXNIP (thioredoxin interacting protein)
- VIM (vimentin)
- ZFP36 (ZFP36 zinc finger CCCH-type)
